Disease: Carcinoma, Neuroendocrine
Species: Homo sapiens
Database: DisGeNET, all sources
UMLS: C0206695
Class: Neoplastic Process

Score 0.3 or more (12):
MEN1, CDKN1B, FH, MAX, RET, SDHA, SDHB, SDHC, SDHD, VHL, SDHAF2, TMEM127

Score 0.1 to 0.3 (6):
EGFR, ELK3, EPHB1, SLC6A2, TP53, CD274

Score below 0.1, mostly text-mined (164):
ASCL1, BRAF, SST, KRT20, CDKN2A, INSM1, KIT, KRAS, H3P10, PIK3CA, CHGA, CTNNB1, NCAM1, PAX5, PIK3CB, PIK3CD, PIK3CG, MAP2K7, SYP, TTF1, SATB2, LIAT1, BCL2, CD44, CLU,
EPO, ERBB2, HIF1A, IDH2, KDR, NEUROD1, NOS3, PDGFRA, SOX11, NKX2-1, TNF, IGF2BP3, DLL3, DPYSL5, ADM, PARP1, AIF1, AKT1, ALB, ALK, APC, AR, ARF1, ASS1, CCND1,
BDNF, BMP2, CASP3, CAV1, CD34, CD79B, CDKN1A, CEACAM5, CGA, COL11A2, CLDN4, CRP, CTLA4, DMBT1, DPEP1, DPT, DSC2, DSC3, E2F3, EGF, ENO2, ESR1, ETS1, FLI1, FLII,
FN1, FOLR1, MTOR, GPC3, GLI1, GLRX, GM2A, GRIA2, CXCL1, HMGB1, FOXA2, IL4, IL5, IL6, IL13, ISL1, TACSTD2, MAP2, MMP7, CD200, MST1R, MUC1, MUC2, MYB, MYC,
MYCN, PPP1R12A, NT5E, NTRK2, NTRK3, PAX6, PCSK1, PCSK2, PDCD1, PLAU, PMS2, POMC, PTEN, PTGER4, RB1, RPE65, SELL, SHH, SLC2A1, SMARCA4, SMARCB1, SOX2, SPP1, SQLE, TERT,
TLR4, TYMS, SCGB1A1, UVRAG, VEGFA, XBP1, PAX8, SCLC1, DEK, CCDC6, TEAD2, TP63, RNASET2, BECN1, TNFRSF25, ZBED1, ABCG2, NAPSA, APOBEC3B, HDAC9, PGRMC1, CKAP4, OTP, TRAM1, SMUG1,
AMACR, LY96, B3GAT1, ANO1, SALL4, FA2H, RHBDF2, AZIN2, OR51E1, NKX2-3, NUTM1, GADL1, TMPRSS11A, BCRP1
